Organism: Homo sapiens
Source: Enrichr library PFOCR Pathways 2023
Set type: genes read from a pathway figure of a published paper
Resource: https://pfocr.wikipathways.org/

Genes (12):
ATG13, DEPTOR, ERBB2, ERBB3, IRS1, MTOR, PIK3CB, PTEN, RHEB, RICTOR, TSC1, TSC2

Gene set: PMC4751587 F2
Study: PMC4751587
